# Cyclothiazide Action Pathway

Organism: Rattus norvegicus
Source: SMPDB, Enrichment Map gene sets
Note: members projected from human orthologs

Genes (29):
- Slc3a1 (solute carrier family 3 member 1)
- Atp1b2 (ATPase Na+/K+ transporting subunit beta 2)
- Atp1a4 (ATPase Na+/K+ transporting subunit alpha 4)
- Slc6a20a (solute carrier family 6 member 20a)
- Scnn1a (sodium channel epithelial 1 subunit alpha)
- Slc1a1 (solute carrier family 1 member 1)
- Atp1a2 (ATPase Na+/K+ transporting subunit alpha 2)
- Atp1a1 (ATPase Na+/K+ transporting subunit alpha 1)
- Scnn1g (sodium channel epithelial 1 subunit gamma)
- Slc7a7 (solute carrier family 7 member 7)
- Slc22a2 (solute carrier family 22 member 2)
- Atp1a3 (ATPase Na+/K+ transporting subunit alpha 3)
- Slc12a3 (solute carrier family 12 member 3)
- Slc3a2 (solute carrier family 3 member 2)
- Scnn1b (sodium channel epithelial 1 subunit beta)
- Slc7a6 (solute carrier family 7 member 6)
- Slc7a5 (solute carrier family 7 member 5)
- Atp1b1 (ATPase Na+/K+ transporting subunit beta 1)
- Slc7a9 (solute carrier family 7 member 9)
- Slc12a6 (solute carrier family 12, member 6)
- Slc22a6 (solute carrier family 22 member 6)
- Slc12a1 (solute carrier family 12 member 1)
- Slc38a4 (solute carrier family 38, member 4)
- Slc7a8 (solute carrier family 7 member 8)
- Fxyd2 (FXYD domain-containing ion transport regulator 2)
- Nr3c2 (nuclear receptor subfamily 3, group C, member 2)
- Clcnkb (chloride voltage-gated channel Kb)
- Atp1b3 (ATPase Na+/K+ transporting subunit beta 3)
- Slc14a2 (solute carrier family 14 member 2)

Identifier: SMP0000103
